Organism: Caenorhabditis elegans
Source: Gene Ontology annotations
Aspect: cellular component
Evidence codes: IBA biological aspect of ancestor; IDA direct assay; IEA electronic annotation; IMP mutant phenotype

Genes annotated directly (7):
- unc-57 (Endophilin-A homolog): is active in, IBA
- unc-104 (Kinesin-like protein unc-104): located in, IDA PMID:21079789; IEA
- ced-9 (Apoptosis regulator ced-9): located in, IDA PMID:26074078
- fsn-1 (F-box/SPRY domain-containing protein 1): is active in, IDA (part of neuromuscular junction) PMID:15208641
- atg-9 (Autophagy-related protein 9): is active in, IDA PMID:27396362; IMP PMID:27396362
- egl-1 (Programmed cell death activator egl-1): located in, IDA PMID:26074078
- ced-3 (Cell death protein 3 subunit p17): located in, IDA PMID:26074078

Genes annotated directly: located in, IEA (30):
- abi-1 (SH3 domain-containing protein)
- aex-4 (t-SNARE protein aex-4)
- best-1 (Bestrophin homolog 1)
- dhhc-14 (Palmitoyltransferase)
- eat-17 (Rab GTPase-activating protein eat-17)
- egl-21 (Carboxypeptidase E)
- elks-1 (ELKS/RAB6-interacting/CAST family member 2)
- fat-3 (Delta(6)-fatty-acid desaturase fat-3;Fatty acid desaturase domain-containing protein)
- hipr-1 (Huntington interacting protein related 1)
- inpp-5K (Inositol polyphosphate 5-phosphatase)
- lin-7 (Protein lin-7 homolog)
- lpd-3 (Bridge-like lipid transfer protein family member 1 C-terminal domain-containing protein)
- mod-5 (Transporter)
- nlg-1 (Carboxylesterase type B domain-containing protein;Neuroligin-1)
- pkc-1 (Protein kinase C;Protein kinase C-like 1B)
- rab-10 (Ras-related protein Rab-10)
- rab-5 (small monomeric GTPase)
- ric-4 (Synaptosomal-associated protein)
- ric-7 (CRAL-TRIO domain-containing protein;DUF1336 domain-containing protein;uncharacterized protein)
- snap-29 (Soluble NSF attachment protein 29)
- snt-4 (C2 domain-containing protein)
- snt-6 (C2 domain-containing protein)
- T27E4.1 (C2 domain-containing protein)
- tbc-2 (PH domain-containing protein)
- tom-1 (Lethal giant larvae homologue 2 domain-containing protein;V-SNARE coiled-coil homology domain-containing protein)
- unc-18 (Acetylcholine regulator unc-18)
- unc-31 (Calcium-dependent secretion activator)
- unc-64 (Syntaxin-1A homolog)
- uncp-18 (Syntaxin-binding protein 1)
- vha-10 (putative V-type proton ATPase subunit G)

Further genes annotated to more specific terms (74):
syd-1, syx-17, cho-1, C18B2.5, dop-3, nab-1, snt-5, apd-3, hen-1, mig-10, bam-2, cpx-1, unc-2, slc-17.1, unc-13, vglu-2, cat-1, unc-16, shw-1, rab-3, sng-1, alfa-1, VM106R.1, sam-4, unc-26,
shw-3, dnj-14, mctp-1, syd-2, ppm-2, lgc-46, ccb-1, clic-1, snt-3, aex-6, egl-36, rbf-1, nrx-1, mfsd-6, F41H10.4, snt-1, vglu-3, unc-47, syx-7, T14E8.2, unc-17, hlb-1, sph-1, git-1, flwr-1,
apa-2, dyn-1, cla-1, snt-2, snb-1, rsy-1, snpn-1, unc-11, lnp-1, sphk-1, DH11.5, snn-1, dat-1, acc-4, unc-10, rpm-1, unc-41, Y57G11C.22, sup-1, dpy-23, arl-8, eat-4, rbg-2, wsp-1

GO term: presynapse
The part of a synapse that is part of the presynaptic cell.
Identifier: GO:0098793
Synonyms: presynaptic terminal
Parent terms: is a cellular anatomical structure; part of synapse
Child terms with annotated genes: synaptic vesicle (42); presynaptic membrane (23); terminal bouton (8); axon terminus (12); presynaptic active zone (16); presynaptic endosome (1); presynaptic endocytic zone (1); presynaptic cytosol (2)
